# molecular_function (part 3 of 4)

Organism: Arabidopsis thaliana
Source: Gene Ontology annotations
Aspect: molecular function
Further genes annotated only to more specific terms: 16552
Evidence codes: ND no data

A molecular process that can be carried out by the action of a single macromolecular machine, usually via direct physical interactions with other molecular entities. Function in this sense denotes an action, or activity, that a gene product (or a complex) performs.

Genes annotated directly: enables, ND, continued:
AT3G32260, AT3G32280, AT3G32380, AT3G32410, AT3G32420, AT3G32896, AT3G32904, AT3G32930, AT3G32960, AT3G33187, AT3G33293, AT3G33393, AT3G33494, AT3G33528, AT3G33530, AT3G41761, AT3G41762, AT3G42060, AT3G42075, AT3G42130, AT3G42140, AT3G42148, AT3G42150, AT3G42310, AT3G42390,
AT3G42560, AT3G42565, AT3G42628, AT3G42630, AT3G42723, AT3G42725, AT3G42780, AT3G42786, AT3G42800, AT3G42870, AT3G42940, AT3G42990, AT3G42995, AT3G43110, AT3G43148, AT3G43150, AT3G43153, AT3G43170, AT3G43240, AT3G43250, AT3G43260, AT3G43280, AT3G43290, AT3G43291, AT3G43400,
AT3G43410, AT3G43415, AT3G43420, AT3G43432, AT3G43470, AT3G43480, AT3G43500, AT3G43503, AT3G43540, AT3G43572, AT3G43574, AT3G43580, AT3G43583, AT3G43645, AT3G43682, AT3G43710, AT3G43740, AT3G43833, AT3G43850, AT3G43870, AT3G43880, AT3G43890, AT3G43930, AT3G43940, AT3G43970,
AT3G43980, AT3G44006, AT3G44010, AT3G44020, AT3G44060, AT3G44070, AT3G44080, AT3G44090, AT3G44115, AT3G44120, AT3G44140, AT3G44170, AT3G44180, AT3G44210, AT3G44220, AT3G44230, AT3G44235, AT3G44261, AT3G44265, AT3G44280, AT3G44330, AT3G44380, AT3G44405, AT3G44428, AT3G44430,
AT3G44435, AT3G44440, AT3G44485, AT3G44510, AT3G44555, AT3G44570, AT3G44580, AT3G44590, AT3G44635, AT3G44665, AT3G44690, AT3G44695, AT3G44700, AT3G44703, AT3G44704, AT3G44710, AT3G44713, AT3G44716, AT3G44718, AT3G44740, AT3G44753, AT3G44755, AT3G44760, AT3G44763, AT3G44766,
AT3G44769, AT3G44770, AT3G44780, AT3G44790, AT3G44800, AT3G44805, AT3G44810, AT3G44820, AT3G44935, AT3G44940, AT3G44950, AT3G44960, AT3G44980, AT3G45050, AT3G45090, AT3G45093, AT3G45110, AT3G45160, AT3G45200, AT3G45210, AT3G45220, AT3G45230, AT3G45243, AT3G45245, AT3G45248,
AT3G45252, AT3G45275, AT3G45285, AT3G45320, AT3G45400, AT3G45443, AT3G45525, AT3G45530, AT3G45638, AT3G45645, AT3G45673, AT3G45730, AT3G45800, AT3G45820, AT3G45830, AT3G45840, AT3G45851, AT3G45900, AT3G45910, AT3G45930, AT3G45950, AT3G46050, AT3G46086, AT3G46150, AT3G46190,
AT3G46240, AT3G46260, AT3G46270, AT3G46280, AT3G46300, AT3G46310, AT3G46320, AT3G46360, AT3G46380, AT3G46390, AT3G46430, AT3G46450, AT3G46480, AT3G46490, AT3G46500, AT3G46616, AT3G46617, AT3G46658, AT3G46666, AT3G46668, AT3G46735, AT3G46750, AT3G46770, AT3G46800, AT3G46810,
AT3G46845, AT3G46880, AT3G46890, AT3G46990, AT3G47030, AT3G47070, AT3G47080, AT3G47100, AT3G47130, AT3G47140, AT3G47150, AT3G47200, AT3G47210, AT3G47250, AT3G47295, AT3G47341, AT3G47347, AT3G47410, AT3G47510, AT3G47560, AT3G47590, AT3G47675, AT3G47680, AT3G47830, AT3G47836,
AT3G47850, AT3G47920, AT3G47965, AT3G47980, AT3G48020, AT3G48080, AT3G48120, AT3G48131, AT3G48140, AT3G48180, AT3G48185, AT3G48187, AT3G48200, AT3G48205, AT3G48208, AT3G48209, AT3G48210, AT3G48220, AT3G48230, AT3G48240, AT3G48298, AT3G48343, AT3G48344, AT3G48346, AT3G48400,
AT3G48410, AT3G48420, AT3G48450, AT3G48475, AT3G48490, AT3G48550, AT3G48600, AT3G48620, AT3G48630, AT3G48640, AT3G48660, AT3G48675, AT3G48800, AT3G48860, AT3G48940, AT3G48970, AT3G48980, AT3G49000, AT3G49020, AT3G49030, AT3G49040, AT3G49045, AT3G49055, AT3G49070, AT3G49115,
AT3G49140, AT3G49230, AT3G49270, AT3G49300, AT3G49305, AT3G49307, AT3G49320, AT3G49420, AT3G49440, AT3G49450, AT3G49460, AT3G49480, AT3G49490, AT3G49510, AT3G49520, AT3G49540, AT3G49550, AT3G49551, AT3G49601, AT3G49610, AT3G49645, AT3G49668, AT3G49744, AT3G49770, AT3G49790,
AT3G49796, AT3G49800, AT3G49820, AT3G49840, AT3G49890, AT3G49900, AT3G49970, AT3G49980, AT3G49990, AT3G50010, AT3G50030, AT3G50040, AT3G50050, AT3G50120, AT3G50123, AT3G50130, AT3G50140, AT3G50150, AT3G50160, AT3G50170, AT3G50180, AT3G50190, AT3G50200, AT3G50250, AT3G50290,
AT3G50320, AT3G50340, AT3G50350, AT3G50373, AT3G50380, AT3G50390, AT3G50430, AT3G50540, AT3G50550, AT3G50560, AT3G50570, AT3G50580, AT3G50590, AT3G50640, AT3G50685, AT3G50710, AT3G50780, AT3G50800, AT3G50808, AT3G50810, AT3G50840, AT3G50845, AT3G50860, AT3G50900, AT3G50925,
AT3G50940, AT3G51010, AT3G51020, AT3G51050, AT3G51090, AT3G51100, AT3G51110, AT3G51120, AT3G51140, AT3G51171, AT3G51200, AT3G51220, AT3G51230, AT3G51250, AT3G51280, AT3G51325, AT3G51350, AT3G51400, AT3G51410, AT3G51500, AT3G51510, AT3G51530, AT3G51540, AT3G51580, AT3G51640,
AT3G51642, AT3G51644, AT3G51650, AT3G51670, AT3G51710, AT3G51720, AT3G51730, AT3G51750, AT3G51760, AT3G51930, AT3G51940, AT3G52040, AT3G52070, AT3G52075, AT3G52105, AT3G52110, AT3G52130, AT3G52220, AT3G52230, AT3G52240, AT3G52270, AT3G52320, AT3G52330, AT3G52360, AT3G52460,
AT3G52470, AT3G52480, AT3G52490, AT3G52500, AT3G52510, AT3G52520, AT3G52526, AT3G52535, AT3G52550, AT3G52561, AT3G52570, AT3G52605, AT3G52610, AT3G52620, AT3G52630, AT3G52640, AT3G52670, AT3G52680, AT3G52690, AT3G52700, AT3G52710, AT3G52730, AT3G52740, AT3G52742, AT3G52760,
AT3G52790, AT3G52830, AT3G52860, AT3G52870, AT3G52900, AT3G52905, AT3G52920, AT3G52941, AT3G52950, AT3G52980, AT3G53010, AT3G53040, AT3G53070, AT3G53080, AT3G53220, AT3G53235, AT3G53294, AT3G53342, AT3G53365, AT3G53370, AT3G53390, AT3G53440, AT3G53470, AT3G53490, AT3G53550,
AT3G53560, AT3G53611, AT3G53670, AT3G53730, AT3G53770, AT3G53830, AT3G53840, AT3G53850, AT3G53860, AT3G53940, AT3G53950, AT3G54000, AT3G54040, AT3G54060, AT3G54065, AT3G54070, AT3G54080, AT3G54085, AT3G54120, AT3G54160, AT3G54200, AT3G54240, AT3G54290, AT3G54310, AT3G54363,
AT3G54366, AT3G54410, AT3G54520, AT3G54530, AT3G54550, AT3G54625, AT3G54680, AT3G54730, AT3G54740, AT3G54750, AT3G54780, AT3G54880, AT3G54910, AT3G54925, AT3G54970, AT3G55060, AT3G55230, AT3G55240, AT3G55252, AT3G55254, AT3G55390, AT3G55420, AT3G55490, AT3G55513, AT3G55566,
AT3G55570, AT3G55605, AT3G55640, AT3G55646, AT3G55665, AT3G55670, AT3G55672, AT3G55677, AT3G55690, AT3G55720, AT3G55790, AT3G55820, AT3G55890, AT3G55900, AT3G55910, AT3G55930, AT3G55935, AT3G56020, AT3G56140, AT3G56160, AT3G56180, AT3G56210, AT3G56230, AT3G56250, AT3G56260,
AT3G56290, AT3G56360, AT3G56408, AT3G56410, AT3G56420, AT3G56470, AT3G56480, AT3G56500, AT3G56590, AT3G56610, AT3G56670, AT3G56680, AT3G56720, AT3G56730, AT3G56780, AT3G56790, AT3G56810, AT3G56820, AT3G56830, AT3G56870, AT3G56890, AT3G57062, AT3G57070, AT3G57072, AT3G57100,
AT3G57110, AT3G57157, AT3G57160, AT3G57170, AT3G57210, AT3G57250, AT3G57310, AT3G57320, AT3G57360, AT3G57400, AT3G57440, AT3G57450, AT3G57465, AT3G57500, AT3G57570, AT3G57587, AT3G57590, AT3G57620, AT3G57640, AT3G57720, AT3G57740, AT3G57780, AT3G57785, AT3G57787, AT3G57840,
AT3G57850, AT3G57890, AT3G57900, AT3G57930, AT3G57950, AT3G57960, AT3G57970, AT3G57980, AT3G57990, AT3G58020, AT3G58050, AT3G58090, AT3G58150, AT3G58200, AT3G58210, AT3G58220, AT3G58230, AT3G58240, AT3G58250, AT3G58260, AT3G58270, AT3G58280, AT3G58290, AT3G58300, AT3G58310,
AT3G58320, AT3G58330, AT3G58340, AT3G58360, AT3G58370, AT3G58400, AT3G58410, AT3G58415, AT3G58420, AT3G58430, AT3G58440, AT3G58450, AT3G58480, AT3G58530, AT3G58540, AT3G58550, AT3G58585, AT3G58600, AT3G58770, AT3G58800, AT3G58820, AT3G58860, AT3G58875, AT3G58877, AT3G58880,
AT3G58890, AT3G58900, AT3G58910, AT3G58920, AT3G58940, AT3G58950, AT3G58960, AT3G58980, AT3G59070, AT3G59080, AT3G59120, AT3G59130, AT3G59170, AT3G59180, AT3G59190, AT3G59230, AT3G59240, AT3G59245, AT3G59260, AT3G59270, AT3G59295, AT3G59300, AT3G59370, AT3G59390, AT3G59430,
AT3G59435, AT3G59455, AT3G59460, AT3G59490, AT3G59500, AT3G59510, AT3G59540, AT3G59590, AT3G59610, AT3G59620, AT3G59640, AT3G59660, AT3G59670, AT3G59680, AT3G59695, AT3G59710, AT3G59765, AT3G59780, AT3G59800, AT3G59840, AT3G59880, AT3G59930, AT3G59940, AT3G59980, AT3G60110,
AT3G60150, AT3G60200, AT3G60238, AT3G60245, AT3G60260, AT3G60286, AT3G60290, AT3G60310, AT3G60328, AT3G60380, AT3G60410, AT3G60415, AT3G60420, AT3G60440, AT3G60450, AT3G60470, AT3G60480, AT3G60520, AT3G60560, AT3G60590, AT3G60670, AT3G60680, AT3G60690, AT3G60700, AT3G60760,
AT3G60780, AT3G60790, AT3G60810, AT3G60850, AT3G60920, AT3G60950, AT3G60966, AT3G60972, AT3G60975, AT3G60980, AT3G60990, AT3G61117, AT3G61118, AT3G61198, AT3G61270, AT3G61280, AT3G61290, AT3G61300, AT3G61340, AT3G61360, AT3G61370, AT3G61420, AT3G61480, AT3G61500, AT3G61540,
AT3G61550, AT3G61571, AT3G61660, AT3G61670, AT3G61700, AT3G61720, AT3G61723, AT3G61750, AT3G61770, AT3G61826, AT3G61829, AT3G61840, AT3G61870, AT3G61898, AT3G61900, AT3G61920, AT3G61930, AT3G61962, AT3G62040, AT3G62070, AT3G62080, AT3G62140, AT3G62350, AT3G62380, AT3G62400,
AT3G62430, AT3G62450, AT3G62500, AT3G62510, AT3G62528, AT3G62550, AT3G62570, AT3G62580, AT3G62615, AT3G62620, AT3G62630, AT3G62640, AT3G62650, AT3G62695, AT3G62730, AT3G62780, AT3G62790, AT3G62840, AT3G62920, AT3G62990, AT3G63020, AT3G63040, AT3G63050, AT3G63052, AT3G63070,
AT3G63093, AT3G63095, AT3G63215, AT3G63220, AT3G63230, AT3G63255, AT3G63290, AT3G63360, AT3G63390, AT3G63450, AT3G66652, AT4G00005, AT4G00030, AT4G00090, AT4G00130, AT4G00155, AT4G00160, AT4G00163, AT4G00165, AT4G00232, AT4G00234, AT4G00280, AT4G00315, AT4G00320, AT4G00342,
AT4G00420, AT4G00467, AT4G00525, AT4G00530, AT4G00560, AT4G00580, AT4G00585, AT4G00610, AT4G00651, AT4G00670, AT4G00695, AT4G00700, AT4G00755, AT4G00780, AT4G00880, AT4G00883, AT4G00889, AT4G00893, AT4G00905, AT4G00910, AT4G00920, AT4G00925, AT4G00953, AT4G00955, AT4G00975,
AT4G01000, AT4G01023, AT4G01110, AT4G01140, AT4G01170, AT4G01200, AT4G01230, AT4G01245, AT4G01270, AT4G01330, AT4G01335, AT4G01340, AT4G01350, AT4G01390, AT4G01410, AT4G01435, AT4G01516, AT4G01535, AT4G01570, AT4G01575, AT4G01580, AT4G01590, AT4G01593, AT4G01600, AT4G01640,
AT4G01650, AT4G01670, AT4G01671, AT4G01703, AT4G01735, AT4G01740, AT4G01760, AT4G01780, AT4G01790, AT4G01860, AT4G01870, AT4G01883, AT4G01895, AT4G01897, AT4G01910, AT4G01915, AT4G01920, AT4G01925, AT4G01930, AT4G01935, AT4G01960, AT4G01985, AT4G02000, AT4G02005, AT4G02040,
AT4G02090, AT4G02100, AT4G02140, AT4G02160, AT4G02170, AT4G02180, AT4G02190, AT4G02200, AT4G02210, AT4G02310, AT4G02360, AT4G02370, AT4G02400, AT4G02425, AT4G02465, AT4G02482, AT4G02489, AT4G02530, AT4G02540, AT4G02541, AT4G02550, AT4G02655, AT4G02660, AT4G02715, AT4G02725,
AT4G02733, AT4G02735, AT4G02760, AT4G02820, AT4G02830, AT4G02870, AT4G02910, AT4G02920, AT4G03000, AT4G03010, AT4G03020, AT4G03030, AT4G03038, AT4G03100, AT4G03113, AT4G03130, AT4G03150, AT4G03157, AT4G03160, AT4G03165, AT4G03170, AT4G03175, AT4G03180, AT4G03200, AT4G03220,
AT4G03298, AT4G03380, AT4G03410, AT4G03420, AT4G03440, AT4G03443, AT4G03450, AT4G03460, AT4G03470, AT4G03480, AT4G03490, AT4G03495, AT4G03500, AT4G03505, AT4G03540, AT4G03565, AT4G03566, AT4G03570, AT4G03580, AT4G03590, AT4G03600, AT4G03610, AT4G03620, AT4G03625, AT4G03635,
AT4G03645, AT4G03728, AT4G03740, AT4G03811, AT4G03820, AT4G03830, AT4G03935, AT4G03940, AT4G03965, AT4G04025, AT4G04077, AT4G04078, AT4G04090, AT4G04110, AT4G04190, AT4G04200, AT4G04221, AT4G04223, AT4G04265, AT4G04315, AT4G04360, AT4G04415, AT4G04423, AT4G04480, AT4G04601,
AT4G04614, AT4G04630, AT4G04650, AT4G04680, AT4G04690, AT4G04730, AT4G04745, AT4G04790, AT4G04925, AT4G04940, AT4G04972, AT4G04980, AT4G04985, AT4G04990, AT4G05018, AT4G05030, AT4G05040, AT4G05070, AT4G05071, AT4G05080, AT4G05091, AT4G05095, AT4G05097, AT4G05220, AT4G05430,
AT4G05523, AT4G05553, AT4G05555, AT4G05612, AT4G05620, AT4G05631, AT4G05632, AT4G06479, AT4G06490, AT4G06526, AT4G06534, AT4G06536, AT4G06583, AT4G06639, AT4G06643, AT4G06655, AT4G06676, AT4G06688, AT4G06744, AT4G07325, AT4G07350, AT4G07380, AT4G07390, AT4G07408, AT4G07445,
AT4G07455, AT4G07515, AT4G07524, AT4G07526, AT4G07666, AT4G07675, AT4G07740, AT4G07820, AT4G07825, AT4G07835, AT4G07868, AT4G07932, AT4G07940, AT4G07965, AT4G07995, AT4G08025, AT4G08028, AT4G08039, AT4G08097, AT4G08140, AT4G08230, AT4G08240, AT4G08263, AT4G08267, AT4G08270,
AT4G08280, AT4G08310, AT4G08330, AT4G08360, AT4G08380, AT4G08395, AT4G08406, AT4G08460, AT4G08485, AT4G08510, AT4G08520, AT4G08530, AT4G08535, AT4G08545, AT4G08550, AT4G08555, AT4G08570, AT4G08580, AT4G08593, AT4G08630, AT4G08691, AT4G08730, AT4G08740, AT4G08760, AT4G08867,
AT4G08868, AT4G08869, AT4G08874, AT4G08875, AT4G08876, AT4G08910, AT4G09035, AT4G09090, AT4G09110, AT4G09120, AT4G09130, AT4G09150, AT4G09160, AT4G09170, AT4G09190, AT4G09200, AT4G09210, AT4G09250, AT4G09260, AT4G09310, AT4G09435, AT4G09440, AT4G09462, AT4G09464, AT4G09465,
AT4G09466, AT4G09467, AT4G09530, AT4G09580, AT4G09585, AT4G09589, AT4G09647, AT4G09649, AT4G09660, AT4G09690, AT4G09731, AT4G09750, AT4G09770, AT4G09780, AT4G09784, AT4G09830, AT4G09840, AT4G09850, AT4G09860, AT4G09870, AT4G09880, AT4G09890, AT4G09920, AT4G09930, AT4G09965,
AT4G09970, AT4G10000, AT4G10110, AT4G10140, AT4G10170, AT4G10190, AT4G10210, AT4G10220, AT4G10230, AT4G10265, AT4G10270, AT4G10280, AT4G10300, AT4G10305, AT4G10330, AT4G10360, AT4G10370, AT4G10410, AT4G10420, AT4G10430, AT4G10465, AT4G10470, AT4G10490, AT4G10500, AT4G10507,
AT4G10600, AT4G10603, AT4G10613, AT4G10630, AT4G10660, AT4G10695, AT4G10700, AT4G10720, AT4G10740, AT4G10800, AT4G10810, AT4G10820, AT4G10843, AT4G10860, AT4G10870, AT4G10880, AT4G10890, AT4G10895, AT4G10910, AT4G10925, AT4G10955, AT4G11000, AT4G11020, AT4G11100, AT4G11180,
AT4G11190, AT4G11210, AT4G11211, AT4G11270, AT4G11300, AT4G11340, AT4G11385, AT4G11390, AT4G11393, AT4G11402, AT4G11410, AT4G11430, AT4G11450, AT4G11521, AT4G11540, AT4G11543, AT4G11547, AT4G11550, AT4G11590, AT4G11610, AT4G11655, AT4G11670, AT4G11700, AT4G11745, AT4G11750,
AT4G11770, AT4G11845, AT4G11870, AT4G11910, AT4G11911, AT4G11930, AT4G11940, AT4G11950, AT4G12000, AT4G12005, AT4G12070, AT4G12130, AT4G12220, AT4G12230, AT4G12360, AT4G12370, AT4G12380, AT4G12382, AT4G12410, AT4G12450, AT4G12490, AT4G12495, AT4G12500, AT4G12510, AT4G12520,
AT4G12530, AT4G12540, AT4G12543, AT4G12545, AT4G12555, AT4G12580, AT4G12617, AT4G12650, AT4G12670, AT4G12680, AT4G12690, AT4G12710, AT4G12731, AT4G12735, AT4G12760, AT4G12825, AT4G12917, AT4G12930, AT4G12940, AT4G12950, AT4G12980, AT4G12990, AT4G13060, AT4G13070, AT4G13100,
AT4G13110, AT4G13130, AT4G13150, AT4G13200, AT4G13220, AT4G13230, AT4G13261, AT4G13263, AT4G13266, AT4G13270, AT4G13320, AT4G13400, AT4G13450, AT4G13500, AT4G13505, AT4G13540, AT4G13572, AT4G13575, AT4G13577, AT4G13580, AT4G13600, AT4G13615, AT4G13630, AT4G13680, AT4G13690,
AT4G13790, AT4G13955, AT4G13960, AT4G13965, AT4G13968, AT4G13990, AT4G13992, AT4G14060, AT4G14096, AT4G14103, AT4G14104, AT4G14105, AT4G14120, AT4G14145, AT4G14165, AT4G14190, AT4G14200, AT4G14226, AT4G14245, AT4G14260, AT4G14270, AT4G14272, AT4G14276, AT4G14280, AT4G14290,
AT4G14305, AT4G14315, AT4G14342, AT4G14368, AT4G14380, AT4G14385, AT4G14390, AT4G14420, AT4G14530, AT4G14548, AT4G14600, AT4G14615, AT4G14620, AT4G14650, AT4G14675, AT4G14695, AT4G14746, AT4G14805, AT4G14810, AT4G14819, AT4G14840, AT4G14905, AT4G14980, AT4G15025, AT4G15040,
AT4G15050, AT4G15053, AT4G15056, AT4G15060, AT4G15070, AT4G15075, AT4G15096, AT4G15120, AT4G15140, AT4G15150, AT4G15165, AT4G15245, AT4G15390, AT4G15450, AT4G15460, AT4G15475, AT4G15563, AT4G15610, AT4G15620, AT4G15650, AT4G15680, AT4G15700, AT4G15710, AT4G15715, AT4G15740,
AT4G15755, AT4G15790, AT4G15820, AT4G15840, AT4G15953, AT4G15970, AT4G15975, AT4G15990, AT4G16000, AT4G16008, AT4G16015, AT4G16024, AT4G16040, AT4G16045, AT4G16050, AT4G16060, AT4G16070, AT4G16080, AT4G16090, AT4G16095, AT4G16100, AT4G16140, AT4G16146, AT4G16162, AT4G16165,
AT4G16180, AT4G16195, AT4G16215, AT4G16230, AT4G16240, AT4G16380, AT4G16400, AT4G16410, AT4G16442, AT4G16447, AT4G16450, AT4G16451, AT4G16460, AT4G16500, AT4G16530, AT4G16535, AT4G16540, AT4G16545, AT4G16550, AT4G16555, AT4G16560, AT4G16563, AT4G16695, AT4G16745, AT4G16765,
AT4G16770, AT4G16790, AT4G16807, AT4G16840, AT4G16850, AT4G16855, AT4G16857, AT4G16880, AT4G16892, AT4G16915, AT4G16930, AT4G16955, AT4G16957, AT4G16980, AT4G16983, AT4G17000, AT4G17010, AT4G17070, AT4G17080, AT4G17098, AT4G17140, AT4G17150, AT4G17210, AT4G17215, AT4G17240,
AT4G17243, AT4G17250, AT4G17280, AT4G17310, AT4G17440, AT4G17505, AT4G17540, AT4G17565, AT4G17585, AT4G17616, AT4G17700, AT4G17713, AT4G17760, AT4G17780, AT4G17790, AT4G17850, AT4G17860, AT4G17900, AT4G17920, AT4G17940, AT4G17960, AT4G17990, AT4G18070, AT4G18080, AT4G18090,
AT4G18150, AT4G18203, AT4G18215, AT4G18253, AT4G18280, AT4G18310, AT4G18320, AT4G18335, AT4G18372, AT4G18380, AT4G18395, AT4G18400, AT4G18422, AT4G18425, AT4G18500, AT4G18501, AT4G18540, AT4G18580, AT4G18590, AT4G18593, AT4G18596, AT4G18660, AT4G18680, AT4G18692, AT4G18720,
AT4G18740, AT4G18823, AT4G18860, AT4G18900, AT4G18905, AT4G18920, AT4G18975, AT4G19070, AT4G19080, AT4G19090, AT4G19095, AT4G19140, AT4G19160, AT4G19240, AT4G19250, AT4G19270, AT4G19370, AT4G19390, AT4G19430, AT4G19440, AT4G19450, AT4G19470, AT4G19480, AT4G19485, AT4G19550,
AT4G19570, AT4G19580, AT4G19590, AT4G19620, AT4G19645, AT4G19865, AT4G19870, AT4G19910, AT4G19920, AT4G19925, AT4G19930, AT4G19940, AT4G19950, AT4G19970, AT4G19975, AT4G19980, AT4G20000, AT4G20080, AT4G20095, AT4G20100, AT4G20150, AT4G20160, AT4G20190, AT4G20220, AT4G20250,
AT4G20290, AT4G20325, AT4G20340, AT4G20362, AT4G20390, AT4G20420, AT4G20470, AT4G20520, AT4G20530, AT4G20535, AT4G20540, AT4G20545, AT4G20550, AT4G20555, AT4G20560, AT4G20565, AT4G20570, AT4G20575, AT4G20580, AT4G20590, AT4G20600, AT4G20610, AT4G20620, AT4G20630, AT4G20640,
AT4G20645, AT4G20680, AT4G20690, AT4G20700, AT4G20703, AT4G20707, AT4G20720, AT4G20735, AT4G20810, AT4G20835, AT4G20880, AT4G20935, AT4G20947, AT4G20953, AT4G21020, AT4G21063, AT4G21105, AT4G21110, AT4G21140, AT4G21170, AT4G21192, AT4G21213, AT4G21215, AT4G21240, AT4G21250,
AT4G21260, AT4G21310, AT4G21445, AT4G21500, AT4G21515, AT4G21520, AT4G21620, AT4G21700, AT4G21705, AT4G21720, AT4G21740, AT4G21745, AT4G21780, AT4G21865, AT4G21880, AT4G21890, AT4G21895, AT4G21902, AT4G21920, AT4G21926, AT4G21930, AT4G21950, AT4G21970, AT4G22000, AT4G22030,
AT4G22035, AT4G22060, AT4G22160, AT4G22165, AT4G22170, AT4G22180, AT4G22190, AT4G22212, AT4G22214, AT4G22217, AT4G22230, AT4G22235, AT4G22280, AT4G22290, AT4G22310, AT4G22320, AT4G22360, AT4G22370, AT4G22390, AT4G22400, AT4G22430, AT4G22440, AT4G22460, AT4G22463, AT4G22467,
AT4G22470, AT4G22475, AT4G22485, AT4G22490, AT4G22495, AT4G22505, AT4G22510, AT4G22513, AT4G22517, AT4G22520, AT4G22560, AT4G22580, AT4G22610, AT4G22620, AT4G22630, AT4G22640, AT4G22650, AT4G22660, AT4G22666, AT4G22740, AT4G22758, AT4G22830, AT4G22850, AT4G22900, AT4G22980,
AT4G23015, AT4G23080, AT4G23090, AT4G23205, AT4G23271, AT4G23330, AT4G23350, AT4G23355, AT4G23360, AT4G23365, AT4G23370, AT4G23373, AT4G23380, AT4G23390, AT4G23420, AT4G23470, AT4G23493, AT4G23510, AT4G23515, AT4G23530, AT4G23580, AT4G23610, AT4G23680, AT4G23720, AT4G23760,
AT4G23770, AT4G23780, AT4G23880, AT4G23885, AT4G23930, AT4G23960, AT4G23970, AT4G24026, AT4G24050, AT4G24070, AT4G24090, AT4G24110, AT4G24130, AT4G24175, AT4G24200, AT4G24231, AT4G24265, AT4G24275, AT4G24290, AT4G24300, AT4G24310, AT4G24410, AT4G24413, AT4G24590, AT4G24600,
AT4G24610, AT4G24615, AT4G24644, AT4G24700, AT4G24715, AT4G24750, AT4G24820, AT4G24880, AT4G24910, AT4G24930, AT4G24973, AT4G24974, AT4G24975, AT4G25040, AT4G25070, AT4G25170, AT4G25225, AT4G25290, AT4G25300, AT4G25310, AT4G25315, AT4G25433, AT4G25510, AT4G25580, AT4G25610,
AT4G25670, AT4G25690, AT4G25707, AT4G25710, AT4G25719, AT4G25770, AT4G25780, AT4G25790, AT4G25830, AT4G25835, AT4G25845, AT4G25885, AT4G25890, AT4G25920, AT4G25930, AT4G26040, AT4G26055, AT4G26060, AT4G26095, AT4G26130, AT4G26145, AT4G26190, AT4G26240, AT4G26288, AT4G26290,
AT4G26350, AT4G26365, AT4G26380, AT4G26415, AT4G26450, AT4G26490, AT4G26550, AT4G26580, AT4G26620, AT4G26660, AT4G26795, AT4G26810, AT4G26820, AT4G26880, AT4G26950, AT4G26960, AT4G26965, AT4G26980, AT4G27020, AT4G27050, AT4G27120, AT4G27350, AT4G27380, AT4G27390, AT4G27400,
AT4G27415, AT4G27435, AT4G27510, AT4G27530, AT4G27565, AT4G27580, AT4G27595, AT4G27610, AT4G27620, AT4G27652, AT4G27654, AT4G27657, AT4G27660, AT4G27700, AT4G27740, AT4G27745, AT4G27810, AT4G27840, AT4G27845, AT4G27900, AT4G27980, AT4G28005, AT4G28020, AT4G28025, AT4G28068,
AT4G28085, AT4G28088, AT4G28100, AT4G28150, AT4G28160, AT4G28170, AT4G28180, AT4G28230, AT4G28240, AT4G28260, AT4G28290, AT4G28300, AT4G28310, AT4G28330, AT4G28340, AT4G28380, AT4G28397, AT4G28405, AT4G28430, AT4G28690, AT4G28703, AT4G28706, AT4G28740, AT4G28755, AT4G28770,
AT4G28775, AT4G28820, AT4G28870, AT4G28920, AT4G28930, AT4G29020, AT4G29030, AT4G29033, AT4G29035, AT4G29037, AT4G29103, AT4G29110, AT4G29200, AT4G29240, AT4G29310, AT4G29370, AT4G29400, AT4G29420, AT4G29440, AT4G29548, AT4G29550, AT4G29560, AT4G29710, AT4G29760, AT4G29780,
AT4G29790, AT4G29850, AT4G29870, AT4G29905, AT4G29920, AT4G29970, AT4G29980, AT4G29990, AT4G30010, AT4G30050, AT4G30090, AT4G30097, AT4G30130, AT4G30150, AT4G30230, AT4G30240, AT4G30320, AT4G30330, AT4G30370, AT4G30380, AT4G30390, AT4G30400, AT4G30450, AT4G30460, AT4G30500,
AT4G30540, AT4G30630, AT4G30640, AT4G30650, AT4G30660, AT4G30662, AT4G30670, AT4G30730, AT4G30740, AT4G30750, AT4G30770, AT4G30780, AT4G30830, AT4G30845, AT4G30880, AT4G30940, AT4G30970, AT4G30975, AT4G30990, AT4G30993, AT4G31010, AT4G31030, AT4G31073, AT4G31115, AT4G31130,
AT4G31196, AT4G31248, AT4G31260, AT4G31280, AT4G31310, AT4G31320, AT4G31330, AT4G31351, AT4G31354, AT4G31355, AT4G31360, AT4G31405, AT4G31410, AT4G31441, AT4G31470, AT4G31510, AT4G31520, AT4G31570, AT4G31620, AT4G31630, AT4G31640, AT4G31650, AT4G31660, AT4G31680, AT4G31715,
AT4G31740, AT4G31830, AT4G31875, AT4G31890, AT4G31930, AT4G31960, AT4G32020, AT4G32030, AT4G32050, AT4G32080, AT4G32090, AT4G32100, AT4G32105, AT4G32140, AT4G32230, AT4G32240, AT4G32330, AT4G32340, AT4G32342, AT4G32350, AT4G32440, AT4G32470, AT4G32480, AT4G32535, AT4G32560,
AT4G32580, AT4G32605, AT4G32750, AT4G32790, AT4G32860, AT4G32870, AT4G32920, AT4G32960, AT4G32970, AT4G32990, AT4G33130, AT4G33145, AT4G33280, AT4G33290, AT4G33310, AT4G33320, AT4G33355, AT4G33380, AT4G33390, AT4G33467, AT4G33480, AT4G33540, AT4G33550, AT4G33560, AT4G33565,
AT4G33585, AT4G33610, AT4G33625, AT4G33640, AT4G33666, AT4G33710, AT4G33720, AT4G33730, AT4G33740, AT4G33780, AT4G33800, AT4G33865, AT4G33885, AT4G33900, AT4G33905, AT4G33960, AT4G33985, AT4G34071, AT4G34080, AT4G34139, AT4G34170, AT4G34265, AT4G34290, AT4G34310, AT4G34320,
AT4G34330, AT4G34332, AT4G34345, AT4G34380, AT4G34400, AT4G34419, AT4G34420, AT4G34550, AT4G34560, AT4G34630, AT4G34690, AT4G34750, AT4G34760, AT4G34770, AT4G34780, AT4G34790, AT4G34800, AT4G34810, AT4G34881, AT4G34950, AT4G35025, AT4G35080, AT4G35110, AT4G35120, AT4G35140,
AT4G35165, AT4G35170, AT4G35200, AT4G35210, AT4G35240, AT4G35295, AT4G35320, AT4G35370, AT4G35375, AT4G35430, AT4G35485, AT4G35510, AT4G35519, AT4G35530, AT4G35655, AT4G35660, AT4G35680, AT4G35685, AT4G35690, AT4G35710, AT4G35720, AT4G35725, AT4G35730, AT4G35733, AT4G35750,
AT4G35840, AT4G35905, AT4G35940, AT4G35985, AT4G36000, AT4G36010, AT4G36100, AT4G36105, AT4G36120, AT4G36170, AT4G36210, AT4G36230, AT4G36270, AT4G36370, AT4G36440, AT4G36460, AT4G36500, AT4G36510, AT4G36515, AT4G36560, AT4G36600, AT4G36610, AT4G36660, AT4G36700, AT4G36791,
AT4G36795, AT4G36840, AT4G36850, AT4G36925, AT4G36970, AT4G36980, AT4G37022, AT4G37030, AT4G37080, AT4G37090, AT4G37095, AT4G37100, AT4G37190, AT4G37220, AT4G37225, AT4G37235, AT4G37240, AT4G37290, AT4G37409, AT4G37432, AT4G37440, AT4G37445, AT4G37480, AT4G37483, AT4G37608,
AT4G37682, AT4G37685, AT4G37700, AT4G37810, AT4G37820, AT4G37895, AT4G37900, AT4G37920, AT4G38005, AT4G38040, AT4G38060, AT4G38062, AT4G38065, AT4G38080, AT4G38090, AT4G38100, AT4G38120, AT4G38140, AT4G38150, AT4G38213, AT4G38215, AT4G38225, AT4G38260, AT4G38290, AT4G38330,
AT4G38370, AT4G38401, AT4G38405, AT4G38410, AT4G38550, AT4G38560, AT4G38660, AT4G38670, AT4G38700, AT4G38775, AT4G38781, AT4G38820, AT4G38825, AT4G38840, AT4G38860, AT4G38870, AT4G38905, AT4G38940, AT4G38980, AT4G39020, AT4G39060, AT4G39130, AT4G39140, AT4G39150, AT4G39190,
AT4G39235, AT4G39290, AT4G39300, AT4G39320, AT4G39360, AT4G39420, AT4G39470, AT4G39550, AT4G39560, AT4G39570, AT4G39580, AT4G39590, AT4G39600, AT4G39610, AT4G39675, AT4G39700, AT4G39720, AT4G39745, AT4G39750, AT4G39753, AT4G39756, AT4G39760, AT4G39790, AT4G39820, AT4G39840,
AT4G39860, AT4G39870, AT4G39900, AT4G39925, AT4G39930, AT4G39970, AT4G40011, AT4G40020, AT4G40042, AT4G40045, AT4G40063, AT4G40065, AT4G40070, AT5G01010, AT5G01015, AT5G01017, AT5G01030, AT5G01075, AT5G01080, AT5G01090, AT5G01120, AT5G01130, AT5G01140, AT5G01150, AT5G01170,
AT5G01175, AT5G01215, AT5G01225, AT5G01280, AT5G01300, AT5G01305, AT5G01350, AT5G01420, AT5G01430, AT5G01445, AT5G01460, AT5G01480, AT5G01570, AT5G01595, AT5G01610, AT5G01660, AT5G01720, AT5G01732, AT5G01740, AT5G01750, AT5G01790, AT5G01800, AT5G01870, AT5G01881, AT5G01895,
AT5G01910, AT5G01990, AT5G02000, AT5G02050, AT5G02060, AT5G02065, AT5G02090, AT5G02210, AT5G02230, AT5G02280, AT5G02330, AT5G02340, AT5G02350, AT5G02360, AT5G02430, AT5G02440, AT5G02480, AT5G02502, AT5G02510, AT5G02520, AT5G02550, AT5G02590, AT5G02640, AT5G02650, AT5G02660,
AT5G02670, AT5G02690, AT5G02700, AT5G02710, AT5G02720, AT5G02730, AT5G02910, AT5G02920, AT5G02940, AT5G02950, AT5G02970, AT5G02980, AT5G02995, AT5G03000, AT5G03010, AT5G03020, AT5G03090, AT5G03100, AT5G03110, AT5G03120, AT5G03130, AT5G03204, AT5G03230, AT5G03250, AT5G03285,
AT5G03310, AT5G03350, AT5G03355, AT5G03360, AT5G03390, AT5G03400, AT5G03435, AT5G03440, AT5G03460, AT5G03545, AT5G03550, AT5G03553, AT5G03580, AT5G03660, AT5G03668, AT5G03700, AT5G03710, AT5G03795, AT5G03830, AT5G03870, AT5G03880, AT5G03885, AT5G03890, AT5G03900, AT5G03920,
AT5G03930, AT5G03944, AT5G03990, AT5G03995, AT5G04000, AT5G04010, AT5G04030, AT5G04045, AT5G04047, AT5G04070, AT5G04090, AT5G04210, AT5G04238, AT5G04267, AT5G04320, AT5G04347, AT5G04350, AT5G04420, AT5G04440, AT5G04475, AT5G04520, AT5G04550, AT5G04670, AT5G04680, AT5G04690,
AT5G04700, AT5G04730, AT5G04790, AT5G04830, AT5G04853, AT5G04860, AT5G04910, AT5G04933, AT5G04937, AT5G05010, AT5G05020, AT5G05030, AT5G05040, AT5G05060, AT5G05085, AT5G05113, AT5G05140, AT5G05180, AT5G05200, AT5G05220, AT5G05240, AT5G05250, AT5G05285, AT5G05300, AT5G05360,
AT5G05370, AT5G05435, AT5G05480, AT5G05520, AT5G05598, AT5G05635, AT5G05650, AT5G05653, AT5G05657, AT5G05675, AT5G05710, AT5G05735, AT5G05840, AT5G05910, AT5G05965, AT5G05990, AT5G06010, AT5G06020, AT5G06030, AT5G06040, AT5G06043, AT5G06060, AT5G06180, AT5G06190, AT5G06220,
AT5G06265, AT5G06280, AT5G06330, AT5G06350, AT5G06360, AT5G06370, AT5G06380, AT5G06400, AT5G06420, AT5G06430, AT5G06440, AT5G06470, AT5G06490, AT5G06590, AT5G06645, AT5G06755, AT5G06790, AT5G06830, AT5G06865, AT5G06930, AT5G06970, AT5G06980, AT5G06990, AT5G07040, AT5G07165,
AT5G07175, AT5G07230, AT5G07330, AT5G07380, AT5G07490, AT5G07545, AT5G07570, AT5G07571, AT5G07572, AT5G07590, AT5G07600, AT5G07610, AT5G07630, AT5G07670, AT5G07730, AT5G07740, AT5G07790, AT5G07890, AT5G07910, AT5G07940, AT5G07950, AT5G07970, AT5G07980, AT5G08005, AT5G08010,
AT5G08050, AT5G08055, AT5G08060, AT5G08090, AT5G08200, AT5G08230, AT5G08240, AT5G08270, AT5G08315, AT5G08320, AT5G08350, AT5G08360, AT5G08391, AT5G08400, AT5G08420, AT5G08440, AT5G08500, AT5G08505, AT5G08540, AT5G08600, AT5G08660, AT5G08770, AT5G09210, AT5G09225, AT5G09270,
AT5G09310, AT5G09390, AT5G09430, AT5G09443, AT5G09445, AT5G09450, AT5G09480, AT5G09540, AT5G09570, AT5G09580, AT5G09620, AT5G09670, AT5G09711, AT5G09780, AT5G09850, AT5G09876, AT5G09940, AT5G09960, AT5G09976, AT5G10010, AT5G10040, AT5G10080, AT5G10110, AT5G10130, AT5G10210,
AT5G10310, AT5G10320, AT5G10336, AT5G10340, AT5G10390, AT5G10400, AT5G10435, AT5G10580, AT5G10590, AT5G10605, AT5G10620, AT5G10625, AT5G10660, AT5G10680, AT5G10695, AT5G10745, AT5G10750, AT5G10760, AT5G10770, AT5G10780, AT5G10946, AT5G10950, AT5G10990, AT5G11000, AT5G11070,
AT5G11130, AT5G11140, AT5G11220, AT5G11240, AT5G11280, AT5G11290, AT5G11310, AT5G11360, AT5G11370, AT5G11412, AT5G11416, AT5G11425, AT5G11430, AT5G11480, AT5G11550, AT5G11560, AT5G11565, AT5G11580, AT5G11600, AT5G11610, AT5G11660, AT5G11700, AT5G11760, AT5G11780, AT5G11810,
AT5G11820, AT5G11830, AT5G11840, AT5G11870, AT5G11910, AT5G11970, AT5G11975, AT5G11990, AT5G12010, AT5G12043, AT5G12050, AT5G12060, AT5G12070, AT5G12120, AT5G12236, AT5G12240, AT5G12270, AT5G12300, AT5G12310, AT5G12320, AT5G12340, AT5G12350, AT5G12360, AT5G12440, AT5G12450

Identifier: GO:0003674
Synonyms: molecular function
Child terms with annotated genes: cytoskeletal motor activity (82); catalytic activity (8841); signal sequence receptor activity (19); structural molecule activity (602); transporter activity (1367); binding (11928); electron transfer activity (155); antioxidant activity (151); cargo receptor activity (7); protein folding chaperone (101); translation regulator activity (12); nutrient reservoir activity (12); molecular transducer activity (245); molecular adaptor activity (372); toxin activity (4); molecular function regulator activity (806); molecular carrier activity (178); transcription regulator activity (1914); general transcription initiation factor activity (43); molecular sequestering activity (8); molecular template activity (2); fusogenic activity (59); ATP-dependent activity (783); RNA folding chaperone (11); protein-containing complex destabilizing activity (3); protein-containing complex stabilizing activity (1); molecular tag activity (37); translation factor activity (112)
